Organism: Homo sapiens
Source: Enrichr library GeneSigDB
Set type: gene signatures transcribed from tables of published papers
Resource: https://pubmed.ncbi.nlm.nih.gov/22110038/

Genes (13):
ADH1B, ADIRF, AKR1D1, ANKRD36B, CHIA, DAZ4, DPT, KCNJ16, LEPR, MYH11, OGN, PLN, SORBS1

Set: 15832406-Table6
Study: PMID:15832406
